positive regulation of interleukin-12 production
Rattus norvegicus, Gene Ontology annotations

Any process that activates or increases the frequency, rate, or extent of interleukin-12 production.

Identifier: GO:0032735
Synonyms: positive regulation of IL-12 production; up regulation of interleukin-12 production; up-regulation of interleukin-12 production; upregulation of interleukin-12 production
Parent terms: is a positive regulation of cytokine production; is a regulation of interleukin-12 production
Regulates: positively regulates interleukin-12 production
Aspect: biological process
Evidence codes: IDA direct assay; IEA electronic annotation; ISO sequence orthology; ISS sequence or structural similarity

Genes annotated directly (7):
- Ccl19 (C-C motif chemokine ligand 19): acts upstream of, ISO
- Cd40lg (CD40 ligand): involved in, IDA PMID:18384807; ISO
- Ifng (interferon gamma): acts upstream of or within, ISO | involved in, ISO
- Lep (leptin): involved in, ISS; IEA; ISO
- Mdk (midkine): involved in, ISS; IEA; ISO
- Plcb1 (phospholipase C beta 1): involved in, ISS; IEA; ISO
- Tnfsf9 (TNF superfamily member 9): involved in, IDA PMID:18687212

Genes annotated directly: involved in, ISO (18):
Ager Clec7a Defb25 Hmgb1 Hspd1 Il23r Laptm5 Lgals5 Ltb Mapk14 Plcg2 RT1-M3-1 Scimp Syk Tirap Tlr2 Tlr3 Tlr4

Genes annotated directly: acts upstream of or within, ISO (14):
- Cd36 (CD36 molecule)
- Cd36l1 (CD36 molecule like 1)
- Cd40 (CD40 molecule)
- Flt3 (Fms related receptor tyrosine kinase 3)
- Ido1 (indoleamine 2,3-dioxygenase 1)
- Il17a (interleukin 17A)
- Irf1 (interferon regulatory factor 1)
- Irf8 (interferon regulatory factor 8)
- LOC134486712 (platelet glycoprotein 4-like)
- Nod2 (nucleotide-binding oligomerization domain containing 2)
- Rel (REL proto-oncogene, NF-kB subunit)
- Rela (RELA proto-oncogene, NF-kB subunit)
- Traf6 (TNF receptor associated factor 6)
- Unc93b1 (unc-93B1 regulator of TLR signaling)

Genes annotated directly: involved in, IEA; ISO (9):
- Ccr7 (C-C motif chemokine receptor 7)
- Il12b (interleukin 12B)
- Il16 (interleukin 16)
- Il23a (interleukin 23 subunit alpha)
- Irf5 (interferon regulatory factor 5)
- Isl1 (ISL LIM homeobox 1)
- Mapk11 (mitogen-activated protein kinase 11)
- Tlr9 (toll-like receptor 9)
- Tnfsf4 (TNF superfamily member 4)

Shown not to apply (1):
- Tnfsf18 (TNF superfamily member 18): involved in, ISO
